Haptoglobin (HP)
Therapeutic Target Database, clinical trial target

Gene: HP
Synonyms: Haptoglobin beta chain; HP
Class: Peptidase
Function: Uncleaved haptoglogin, also known as zonulin, plays a role in intestinal permeability, allowing intercellular tight junction disassembly, and controlling the equilibrium between tolerance and immunity to non-self antigens. {ECO:0000269|PubMed:21248165}.

Drugs by highest clinical status
Phase 3: AT1001 (modulator)
